Organism: Homo sapiens
Source: Harmonizome dataset COMPARTMENTS Text-mining Protein Localization Evidence Scores 2025
Set type: cellular component
Association: protein-cellular component associations from automated text-mining of biomedical literature
Measurement: association by text-mining

Genes (1000):
AURKB, CEP55, KIF23, INCENP, PLK1, RACGAP1, ANLN, CDCA8, ECT2, CDK1, KIF20A, KIF14, BIRC5, CHMP4C, SPAST, AURKC, AURKA, KIF4A, DHDDS, CENPE, VPS4A, RHOA, IST1, ZFYVE19, CNTRL,
BUB1B, CNTLN, KIF11, TSG101, CHMP1B, CCNB1, H3C13, H3-5, H3-4, H3-7, KIF2C, H3-3B, H3C7, PCNT, ASPM, H2BC21, RAB11A, SEPTIN9, NUMA1, MITD1, ZFYVE26, MYH14, CHMP2A, SEPTIN7, CENPA,
PRC1, BUB1, RNF103-CHMP3, TPX2, CHMP6, TP53, KIF20B, RCC2, RAB11FIP3, CENPF, TEX14, PHC3, ARF6, NDC80, CDC20, UNC119, SEPTIN1, ARHGAP1, CHMP1A, CCNA2, NBR1, PLK4, CDC42, RAB35, IGDCC3,
KIF2A, CHEK1, PLK3, NEK2, KLHDC8B, SEPTIN6, SLCO6A1, HASPIN, TTC19, MYC, PTTG1, CTNNB1, RABIF, CDC25C, ERCC6L, ANKLE1, NEDD1, CKAP5, SHCBP1, GAS2L3, PLK5, CDC14A, PDCD6, BRCA1, PTTG2,
SEPTIN2, GAPDH, AKT1, CEP192, DNAH8, CGGBP1, RAB8A, OCRL, KIF2B, CCNA1, TACC3, CCNL2, PLEKHG6, SYNGAP1, CHMP5, H2BC3, CPAP, NUP153, IKBKG, H2BC11, BRCA2, ULK3, H2BK1, CHEK2, H2BW1,
H2BW2, TOP2A, H2BC12L, H2BC13, CDK2, H2BC18, DLGAP5, H2BC9, H2BC14, H2BC17, H2BC26, H2BC12, H2BC15, ESPL1, CDK5RAP2, CHMP7, H2BC1, H2BC4, SRC, H2BC5, LZTS2, HTATIP2, CCNB2, CENPU, TRAPPC14,
PLEK2, CEP164, PHGDH, WDFY3, CHMP2B, WEE1, PLEK, KLHL13, NIN, NUDC, VPS25, CCDC124, ATM, FLNA, MICAL1, DCTN1, FOXM1, ODF2, VPS36, NEDD9, CLIP1, TTK, NINL, SEPTIN11, PLK2,
TACC1, PIK3CA, MCPH1, PIK3CG, PDCD6IP, HIPK2, FIGN, PIK3CB, CKAP2L, CSPP1, CDCA2, CLSTN1, SPART, KATNAL2, KNL1, NEK9, EGF, BUB3, HMG20B, STIL, NEK6, OR2A4, INS, NUSAP1, KIF3B,
LMNB1, KLHL9, WDR62, ARHGEF2, KLHL21, PRR14L, AJM1, CDC5L, LGALS4, MAD2L1, CDC25B, RIC8A, LATS1, SQSTM1, VAMP8, PARD3, NUMB, SASS6, USP8, PPP1CC, SPAG5, CEP126, KIFC1, ARL13B, MAP4,
ATAT1, EGFR, ORC6, MAPRE3, CALCOCO2, PBK, IQGAP1, LUZP1, ZNF362, VPS28, RCC1, CUL3, DIAPH3, NUMBL, CEP152, PMCH, CCP110, HDAC6, KATNB1, CENPS-CORT, CCND1, STX16, MELK, UBE2C, MTOR,
KATNA1, PXDNL, CDH17, VPS4B, SEPTIN8, VTA1, IQGAP3, ANXA11, GPSM2, BECN1, CLASP2, EEA1, CROCC, NUF2, VPS72, RAB11FIP4, SGO1, ENTR1, KIF18A, CFL2, SEPTIN12, CETN2, TTC23L, CENPB, CALM3,
CHMP4B, EXOC7, NUP50, SCAMP2, NCAPG, TCHP, TP53BP1, CD300C, CAMKMT, ULK1, PIK3C3, CDC25A, EXOC5, RALA, SEPTIN3, IFT88, PKP4, LMNB2, STAMBP, CALML5, CALML3, CDK4, CALML6, CALML4, RDX,
TPH1, KIF13A, AQR, MAPRE1, KIF15, RAB5A, SEPTIN4, AHCTF1, OPTN, MSN, MMP10, SNX18, UVRAG, CASP3, KIZ, FYCO1, BEX4, ANKRD45, FN1, RALB, EXOC4, MDM2, TBCD, OGA, BCCIP,
STARD13, FBXO5, PTEN, LATS2, PATJ, TRIM17, PCNA, SDCBP, STX2, STMN1, DNM2, IFT20, SIRT2, ZWINT, RTKN, CENPC, GABARAPL1, PRKDC, SKA1, GABARAPL2, SEPTIN14, KCNJ11, UMAD1, PROM1, TJP1,
ARL2, AKAP9, VCL, NAT10, TLN1, BLOC1S2, NDUFA9, HMMR, HAUS6, INVS, CETN1, GSK3B, NDEL1, CYLD, CEP135, KATNAL1, SPOUT1, CNTROB, PITPNM1, BORA, EZR, ARL3, ALDH7A1, RAB6A, FBXL2,
SIDT1, TGFB1, PFN1, ARHGAP11A, HJURP, EXOC8, KITLG, MAP7, BIRC6, JTB, EMD, H1-0, NUP62, SEPTIN5, PPP1CB, MOB1B, CDT1, KIF3A, CETN3, MARK2, CGN, EXOC2, ATG5, CEP170, NCAPD3,
GATD3, CLASRP, CDPF1, CUL1, CENPT, STK11, RASSF1, RAB11FIP5, SLC6A4, SSNA1, PPIAL4D, ERBB2, MOCOS, H2AC20, H2AC19, PPP1R7, CEP290, SGO2, CDC27, ARHGAP35, CD2AP, PTPN13, EXOC6, SKP1, CAMSAP3,
E2F1, TTC28, KIF18B, MIS18BP1, H2AX, SHH, ATG7, PIK3R4, PFN3, ZW10, FZR1, PFN4, XPO1, GABARAP, NUP107, PPP6C, RPGRIP1L, MIS18A, ADCY10, TUBGCP3, ATG14, MOB3A, OFD1, KCNJ6, DCTN2,
TUBGCP4, CDKN3, CDKN1B, FBXW5, RAB10, NEDD4, SNF8, TPR, ELMO3, MEI1, CEP83, KRT76, SPAG9, ARHGEF28, CADPS, RAB11FIP1, TLN2, TMOD4, GTSE1, ATP12A, ATP4A, PTPN23, CTNND1, RUVBL2, TFRC,
FBN2, CEP63, SAV1, CDKN2A, CDK11A, CDCA5, DSN1, UBAP1, PODXL, SCRIB, RRM2, EVI5, OIP5, MAP9, ANOS1, MYH6, BCL2, RNF8, TAX1BP1, NPM1, ARF1, RANBP2, ZUP1, ATXN10, MICAL3,
SRI, MAPK3, FSCN1, GOLPH3, MYO5A, MDC1, LIMK1, NCAPH, ADAMTS20, CRB3, SEH1L, RBM44, PTK2, ARHGEF12, MYL12A, NEK7, CNTN1, ANXA5, PPP1R12A, BARD1, JUN, WAS, TBL1X, RABGAP1, VCP,
CDK11B, RAB4A, KAT2B, MAP2K1, PIWIL1, WDR5, LBR, H4C15, CEP120, CEP131, H4C7, CCND2, DLG5, CDC6, SMC4, EHD1, SNAPC2, FLNC, MASTL, PALS1, LEMD2, NEK8, FXYD1, ZCCHC7, AKTIP,
HGS, ANAPC10, MCF2, NKX1-1, TRIM23, CEP57, CDK6, SOX2, IGF1, KIF7, CHFR, TRAT1, SDC4, SPG11, KLHL22, GOLGA2, KIF24, PROSER3, RAB25, PIWIL4, HSP90AA1, TUBGCP5, GNAO1, PARP1, TUBD1,
LMNA, PXDN, RPS6KA1, RAB3IP, AACS, ROCK1, PIKFYVE, TRIM64B, CENPI, ESR1, RACK1, AMPH, UBE2S, ATG12, CRK, FLNB, BTRC, MOB3C, EPS15, RAD51, TUBGCP6, CDC7, PPP1R13L, RUVBL1, WASL,
UBR5, MYCN, RHOB, TOPBP1, HOXD13, CTTN, TUBG1, DCDC1, NUP58, ABRAXAS2, KIF4B, CENPH, FBXL15, MAPRE2, XIAP, PRKD1, KIF22, MID2, E2F4, RAB11FIP2, MAPK1, PRKD3, HCLS1, PRR14, FBL,
TXNDC9, KAT2A, KIT, SMURF2, ELMO2, HSP90AB1, HOXA7, FBXW7, AMBRA1, LIMA1, PPIE, KIF1A, AXIN1, PAX6, HNF1A, GPSM1, PYDC1, SCCPDH, HSPA4, PHF20, ADD1, LAMP1, DIABLO, CD34, DYNC1LI2,
S100A6, NES, SIX3, CD44, MYO5B, PRKD2, FLCN, SCLT1, CDKL5, TUBGCP2, MAP1B, MARK4, TRAPPC12, TBK1, IFT27, SUN1, SETD2, SKA3, TEKT2, AGFG1, KNSTRN, MYH3, HAUS8, RANBP1, SEPTIN10,
EFHC1, TMEM63C, YAP1, RUBCN, ELMOD1, UTRN, TAS2R13, GFAP, MAPT, PCM1, RANGAP1, CENPN, TRIP13, RPS6KA2, ZNF335, ABL1, GLI1, TUBA4A, MAP1LC3B, MOB1A, RGS14, ALPK3, TRIM71, ARF3, DOCK1,
BRAF, MZT1, AKR1C4, SERPINA2, STK38, SLC18A3, SNCA, BANF1, CD63, IFT122, ZYX, NCAPD2, STAT3, CMKLR2, SMOX, SNAI1, ELMOD2, RPS6KA3, FHOD1, CCNB3, POU5F1, CBX5, GLB1, TTLL1, XRCC6,
CDC45, MICALL1, RANBP9, PRKACB, OGT, KIF17, TUB, NPHP4, RAC2, CAPN7, RAB24, CEP350, MINK1, DES, TEX28, PRKCA, VTI1B, TRAF6, OR1A2, MAP1S, PRKACG, EXOC1, ATG13, MTMR4, CD8A,
ANXA7, SFRP1, CLTCL1, RAD50, CD4, SH3BP5, RHOG, FZD5, KLHL20, REXO2, SH3KBP1, UBTF, NUP98, PLCD1, ADD3, DDX11, BBOX1, CLIC4, PSMD5, ALKBH4, DDB1, EXOC3, EZH2, TUBE1, RBX1,
CAMSAP2, NEK1, CCDC17, RPS14, ITK, GAS2L1, TRIM50, LEMD3, SRCAP, SORBS3, PGRMC2, NCAPG2, PPP1R12C, NDE1, BIN1, CLK4, RAD21, NME7, CDKN1C, CDK5, SACK1D, CUL4A, CIB1, SMURF1, TUBB3,
USP9X, CCNE1, CEP97, ERI1, GOLGB1, CDH2, HDAC9, MAPK8IP3, HOOK2, TLK1, RICTOR, ADD2, AAAS, CEP85, GNA12, SHC1, HSPA8, SYNE1, RCC1L, MYL9, RB1CC1, TNF, USP44, CD82, DCUN1D1,
MCL1, SERPINA6, PPP1CA, CLTC, GEN1, TMEM237, AREG, EPB41, KIF5B, GFER, NANOG, PPP4R3A, PRG2, MYL2, TTLL12, GULP1, RPTOR, HOXA9, NEDD8, TP53BP2, GORASP1, TRIM49, E4F1, VEZF1, TFPI,
DYNC1LI1, ZBTB33, ARPC2, H2AZ1, CREB1, CKS1B, FBF1, TRIM28, RAPGEF3, CENPO, TTL, HIF1A, CSNK2A2, CDC16, SCAMP3, TERF1, MPG, SIRT1, DYNC1H1, SH3GLB1, ARL2BP, MKI67, BBS4, KIFC3, RAB14,
BAX, MAP1LC3C, KIF5C, KIF13B, MAPK14, PRKCI, FGF8, BCL2L1, CFDP1, TCOF1, MYH10, GNLY, RGPD2, TTBK2, DYRK1A, CFTR, LZTS1, KAT5, SNAP23, STX3, RUNX3, TOM1L2, TBC1D10B, PPP1R13B, EP400,
CASP9, WDR35, HSF2BP, PDGFRA, CRMP1, ELMO1, CTRL, CBL, AKAP1, RB1, VPS35, TARDBP, LOX, CCDC92, TFEB, YWHAZ, CEACAM5, TUBA1A, RPS6KB1, ANKLE2, IQCB1, ZRANB1, CEP104, RNASE3, EFNB1,
RGS3, DVL1, KIF16B, CD55, NPHP3, EWSR1, FGF9, TTLL3, TERT, TUBA1B, RAD51AP1, GP5, CKAP2, ROBO2, TOLLIP, DNAAF1, TASP1, NUP133, TRIM16, DPY30, TMC6, DR1, TMEM216, WIPI1, MOB2,
DVL2, VPS37B, ELMOD3, FGF6, MVB12A, MAP7D1, USP50, IFT172, PDS5B, BCL11B, TSC2, CA4, HSPG2, BIRC2, CD9, PIK3C2A, RPGR, SACS, RIPK2, HDAC3, NKX2-5, SPON1, KIF12, GAP43, FBXO7,
PRKCZ, CDK16, NPHP1, PINK1, PTGDR, FGF16, FGFR1, AKAP12, ERVW-1, NFKB1, ATRX, GIT1, RAG1, CCAR2, FGF17, NUP54, RAD17, FGF10, ANKS3, MYBL2, TRIM37, ESCO2, RFC4, ULK2, TLK2

Gene list: Midbody
A thin cytoplasmic bridge formed between daughter cells at the end of cytokinesis. The midbody forms where the contractile ring constricts, and may persist for some time before finally breaking to complete cytokinesis. (Gene Ontology, GO_0030496)
Link: http://amigo.geneontology.org/amigo/term/GO:0030496
